ICD10:G129
Homo sapiens, DISEASES (Jensen lab), knowledge channel; confidence from 1 to 5

Genes annotated directly: confidence 5, MedlinePlus (15):
- BICD2 (BICD cargo adaptor 2)
- GARS1 (glycyl-tRNA synthetase 1)
- SMN1 (survival of motor neuron 1, telomeric)
- FBXO38 (F-box protein 38)
- ASAH1 (N-acylsphingosine amidohydrolase 1)
- HSPB1 (heat shock protein family B (small) member 1)
- UBA1 (ubiquitin like modifier activating enzyme 1)
- BSCL2 (BSCL2 lipid droplet biogenesis associated, seipin)
- SMN2 (survival of motor neuron 2, centromeric)
- DYNC1H1 (dynein cytoplasmic 1 heavy chain 1)
- REEP1 (receptor accessory protein 1)
- IGHMBP2 (immunoglobulin mu DNA binding protein 2)
- HSPB3 (heat shock protein family B (small) member 3)
- AR (androgen receptor)
- HSPB8 (heat shock protein family B (small) member 8)
